CHORDC1 (Homo sapiens): relations recorded in curated interaction databases

CHORDC1 interacts with ABHD14B (BioGRID) [PMID 35831314]; AGPS (IntAct/BioGRID) [PMID 26496610]; AHCY (IntAct) [PMID 28877994]; AHSA1 (IntAct/BioGRID) [PMID 25036637]; AMOT (BioGRID) [PMID 34079125]; ARID5B (IntAct/BioGRID) [PMID 26496610]; ASPDH (BioGRID) [PMID 26344197]; ATXN1 (IntAct/BioGRID) [PMID 25959826]; BCCIP (BioGRID) [PMID 22863883]; BICD2 (BioGRID) [PMID 28718761]; BIRC3 (BioGRID) [PMID 30948266]; C11orf58 (BioGRID) [PMID 22863883]; CAPN2 (IntAct/BioGRID) [PMID 26496610]; CDC37 (IntAct/BioGRID) [PMID 25036637]; CDC37L1 (IntAct/BioGRID) [PMID 25036637]; CDCA3 (IntAct/BioGRID) [PMID 26496610]; CDK5 (IntAct/BioGRID) [PMID 27173435]; CEP120 (IntAct/BioGRID) [PMID 26496610]; CFTR (IntAct) [PMID 36012204]; CHMP4C (BioGRID) [PMID 31586073]; COPZ1 (IntAct/BioGRID) [PMID 27173435]; CSE1L (BioGRID) [PMID 22863883]; CTTN (IntAct) [PMID 28877994]; CYP1A1 (BioGRID) [PMID 33961781]; DDR1 (IntAct/BioGRID) [PMID 35384245].
CHORDC1 interacts with DDR2 (IntAct/BioGRID) [PMID 26496610, 35384245]; DDRGK1 (BioGRID) [PMID 32807901]; DIS3 (IntAct/BioGRID) [PMID 27173435]; DLD (IntAct/BioGRID) [PMID 29128334]; DLST (IntAct/BioGRID) [PMID 29128334]; DNAJB5 (BioGRID) [PMID 33957083]; DPY30 (IntAct/BioGRID) [PMID 26496610]; DRG1 (IntAct/BioGRID) [PMID 27173435]; EDRF1 (IntAct/BioGRID) [PMID 26186194, 28514442, 33961781]; EIF2A (BioGRID) [PMID 26344197]; FAM24B (BioGRID) [PMID 33961781]; FGB (BioGRID) [PMID 33961781]; FKBP4 (IntAct/BioGRID) [PMID 25036637]; FKBP5 (IntAct/BioGRID) [PMID 25036637]; FUBP1 (BioGRID) [PMID 26344197]; G3BP1 (BioGRID) [PMID 26777405]; GPX7 (BioGRID) [PMID 33961781]; GTF2E2 (IntAct/BioGRID) [PMID 28514442, 33961781]; HSP90AA1 (IntAct/BioGRID) [PMID 19875381, 23414517, 25036637, 26496610]; HSP90AB1 (IntAct/BioGRID/HPRD) [PMID 15642353, 23414517, 25036637, 26496610, 32296183]; HSPA1A (BioGRID) [PMID 32687490]; HSPA1B (BioGRID) [PMID 32687490]; HSPA7 (BioGRID) [PMID 32687490]; HSPA8 (BioGRID) [PMID 32687490]; IARS2 (IntAct/BioGRID) [PMID 26496610].
CHORDC1 interacts with KATNAL2 (IntAct) [PMID 26929214]; KBTBD4 (BioGRID) [PMID 33417871]; KDM4B (IntAct/BioGRID) [PMID 26496610]; KYNU (BioGRID) [PMID 22863883]; LCK (BioGRID) [PMID 34079125]; LGALS1 (BioGRID) [PMID 26344197]; LGALS9 (BioGRID) [PMID 31995728]; LMNA (BioGRID) [PMID 35271311]; MAPT (IntAct) [PMID 35063084]; MCM2 (BioGRID) [PMID 25963833]; MRPL55 (IntAct/BioGRID) [PMID 26496610]; MSX2 (BioGRID) [PMID 35356984]; NAGK (BioGRID) [PMID 22863883]; NAP1L1 (IntAct/BioGRID) [PMID 23414517]; NAPA (IntAct) [PMID 28877994]; NAPG (IntAct) [PMID 28877994]; NR2C2 (BioGRID) [PMID 30463901]; NSRP1 (IntAct/BioGRID) [PMID 26496610]; NTRK1 (IntAct/BioGRID) [PMID 35384245]; NUP214 (BioGRID) [PMID 35271311]; OTUB1 (IntAct/BioGRID) [PMID 26752685]; PAK1 (BioGRID) [PMID 19910486]; PEDS1 (BioGRID) [PMID 26344197, 35831314]; PEDS1-UBE2V1 (BioGRID) [PMID 26344197, 35831314]; PGD (BioGRID) [PMID 22863883].
CHORDC1 interacts with PHGDH (IntAct) [PMID 28877994]; PLBD2 (IntAct/BioGRID) [PMID 26496610]; PLEKHA4 (BioGRID) [PMID 31091453]; PLEKHA7 (IntAct) [PMID 28877994]; PLPBP (IntAct/BioGRID) [PMID 26496610]; PPP5C (IntAct/BioGRID/HPRD) [PMID 16083881, 23414517, 25036637]; PRCC (IntAct/BioGRID) [PMID 27173435]; PRKN (BioGRID) [PMID 35256949]; REPS2 (IntAct/BioGRID) [PMID 26496610]; RHOA (IntAct) [PMID 34591642]; RPL35A (BioGRID) [PMID 33961781]; RPN1 (IntAct) [PMID 28877994]; RPRD1B (IntAct) [PMID 28877994]; RPSA (IntAct) [PMID 28877994]; RRBP1 (IntAct) [PMID 28877994]; RSPRY1 (IntAct) [PMID 28877994]; SAFB (IntAct) [PMID 28877994]; SARNP (IntAct/BioGRID) [PMID 27173435]; SCYL2 (IntAct/BioGRID) [PMID 27173435]; SDC1 (BioGRID) [PMID 33961781]; SDC4 (IntAct) [PMID 28877994]; SEC13 (IntAct) [PMID 28877994]; SEC23A (IntAct) [PMID 28877994]; SEC23B (IntAct) [PMID 28877994]; SEC24C (IntAct) [PMID 28877994].
CHORDC1 interacts with SEH1L (IntAct) [PMID 28877994]; SEMA7A (IntAct) [PMID 28877994]; SEPHS1 (IntAct) [PMID 28877994]; SEPTIN11 (IntAct/BioGRID) [PMID 27173435]; SEPTIN2 (IntAct) [PMID 28877994]; SEPTIN7 (IntAct/BioGRID) [PMID 27173435, 28877994]; SERPINH1 (IntAct) [PMID 28877994]; SET (IntAct) [PMID 28877994]; SETD1A (IntAct) [PMID 28877994]; SF1 (IntAct) [PMID 28877994]; SFPQ (IntAct) [PMID 28877994]; SGF29 (IntAct) [PMID 28877994]; SGTA (IntAct) [PMID 28877994]; SH3GL1 (IntAct) [PMID 28877994]; SH3GLB1 (IntAct/BioGRID) [PMID 27173435]; SH3KBP1 (IntAct) [PMID 28877994]; SHKBP1 (IntAct) [PMID 28877994]; SIPA1L3 (IntAct) [PMID 28877994]; SKIC3 (BioGRID) [PMID 26344197]; SLBP (IntAct) [PMID 28877994]; SMN1 (IntAct) [PMID 28877994]; SMN2 (IntAct) [PMID 28877994]; SMS (BioGRID) [PMID 22863883]; SMTN (IntAct) [PMID 28877994]; SNRNP27 (IntAct/BioGRID) [PMID 28514442, 33961781].
CHORDC1 interacts with SNRNP70 (IntAct) [PMID 28877994]; SNW1 (IntAct) [PMID 28877994]; SNX9 (IntAct) [PMID 28877994]; SORBS1 (IntAct) [PMID 28877994]; SORBS2 (IntAct) [PMID 28877994]; SORD (BioGRID) [PMID 22863883]; SPINT1 (IntAct) [PMID 28877994]; SPTAN1 (IntAct) [PMID 28877994]; SPTBN1 (IntAct) [PMID 28877994]; SQSTM1 (IntAct) [PMID 28877994]; SRC (IntAct) [PMID 28877994]; SRRM2 (IntAct) [PMID 28877994]; SRRT (IntAct) [PMID 28877994]; SSR1 (IntAct) [PMID 28877994]; SSR3 (IntAct/BioGRID) [PMID 26496610]; STOML2 (IntAct) [PMID 28877994]; STON2 (IntAct) [PMID 28877994]; STX3 (IntAct/BioGRID) [PMID 26496610]; SUB1 (IntAct/BioGRID) [PMID 27173435]; SUGT1 (BioGRID) [PMID 22863883]; TALDO1 (BioGRID) [PMID 35831314]; TARS2 (IntAct/BioGRID) [PMID 25036637]; TCAP (IntAct/BioGRID) [PMID 23414517]; TCEA1 (BioGRID) [PMID 22863883]; TGOLN2 (BioGRID) [PMID 35696571].
CHORDC1 interacts with TIPARP (BioGRID) [PMID 35439318]; TOMM34 (IntAct/BioGRID) [PMID 25036637]; TP53 (BioGRID) [PMID 32807901]; TRIM67 (BioGRID) [PMID 36215168]; TTC4 (IntAct/BioGRID) [PMID 25036637, 28514442]; TUBA1B (IntAct/BioGRID) [PMID 25036637]; UBE2M (BioGRID) [PMID 28581483]; UBE2V1 (BioGRID) [PMID 26344197, 35831314]; UNC5CL (IntAct/BioGRID) [PMID 28514442, 33961781]; VSIG2 (IntAct/BioGRID) [PMID 28514442, 33961781]; WDR70 (IntAct/BioGRID) [PMID 26496610]; WLS (IntAct) [PMID 28734904]; XPO1 (BioGRID) [PMID 22833565]; XPO5 (IntAct/BioGRID) [PMID 25036637]; YWHAB (IntAct/BioGRID) [PMID 26496610]; ZDHHC5 (IntAct) [PMID 31402609]; ZRANB1 (BioGRID) [PMID 35944360].